Organism: Mus musculus
Source: TFLink, small- and large-scale evidence (part 1 of 2)

Targets (5528):
1110004F10Rik 1700001O22Rik 1700064H15Rik 1810062G17Rik 2210016L21Rik 2310033P09Rik 2700049A03Rik 3110082J24Rik 4833439L19Rik 4930404H24Rik 4930408O17Rik 4930447C04Rik 4930579F01Rik 4933427D14Rik 4933428G20Rik 4933430I17Rik 5730522E02Rik 5730596B20Rik 6820408C15Rik 8030441M13Rik 9030612E09Rik 9130213A22Rik 9430015G10Rik A230052G05Rik A530084C06Rik
A930004D18Rik A930033H14Rik AA474408 Aaas Aadat Aak1 Aamp Aar2 Aard Aarsd1 Aasdhppt Aatf Aatk Abat Abca1 Abca14 Abca4 Abca5 Abcb4 Abcb6 Abcc10 Abcc3 Abcc4 Abcc5 Abce1
Abcf1 Abcf2 Abcf3 Abcg1 Abcg2 Abcg4 Abhd10 Abhd11 Abhd12 Abhd13 Abhd14a Abhd14b Abhd15 Abhd2 Abhd3 Abhd6 Abhd8 Abl1 Ablim1 Ablim2 Abr Abraxas1 Abraxas2 Abt1 Abtb3
Acaca Acad8 Acadsb Acadvl Acan Acap3 Acbd4 Acbd5 Acbd7 Ace Ache Ackr4 Acot12 Acot4 Acot7 Acot8 Acp2 Acp6 Acp7 Acsl6 Actl6a Actn4 Actr3 Actr3b Actr8
Actrt3 Acvr1b Acvr2b Acvrl1 Acyp1 Adam10 Adam11 Adam12 Adam15 Adam17 Adam19 Adam33 Adam8 Adamts1 Adamts10 Adamts15 Adamts17 Adamts18 Adamts19 Adamts2 Adamts3 Adamts5 Adamts8 Adamts9 Adamtsl3
Adamtsl5 Adap1 Adarb2 Adcy1 Adcy3 Adcy5 Adcy8 Adcy9 Add3 Adgra1 Adgra2 Adgrb1 Adgrb2 Adgrb3 Adgrg2 Adgrg6 Adgrl1 Adgrl2 Adgrl3 Adgrv1 Adh5 Adm Ado Adora1 Adora2b
Adprm Adra1b Adra1d Adra2b Adrb1 Adrb2 Adss1 Aebp1 Aebp2 Aen Afap1l1 Afap1l2 Afdn Aff1 Afg1l Afg2a Afmid Agap1 Agap3 Agbl5 Aggf1 Agk Ago4 Agpat1 Agpat3
Agpat5 Agtpbp1 Ahrr Ahsa1 AI854703 Aif1l Aimp1 Aimp2 Ajap1 Ak4 Ak5 Akap11 Akap7 Akirin1 Akirin2 Akt1 Akt3 Aktip Alad Alcam Aldh16a1 Aldh18a1 Aldh1a2 Aldh1a3 Aldh1b1
Aldh4a1 Aldh5a1 Alg11 Alg14 Alg5 Alg9 Alk Alkal1 Alkal2 Alkbh3 Alkbh4 Alkbh7 Alkbh8 Alox12b Alox5 Alox5ap Alpl Als2 Alx1 Alx3 Alyref2 Amd1 Amhr2 Amigo1 Ammecr1l
Amotl1 Amotl2 Amph Amt Amz1 Amz2 Anapc10 Anapc13 Anapc15 Angptl4 Ank1 Ank2 Ankrd12 Ankrd13c Ankrd27 Ankrd33b Ankrd34a Ankrd34b Ankrd39 Ankrd53 Ankrd54 Ankrd60 Ankrd63 Anks1b Ankzf1
Ano4 Antxr2 Anxa2r2 Anxa5 Ap1g1 Ap1s1 Ap1s3 Ap2m1 Ap2s1 Ap3b1 Ap3m1 Ap3s1 Ap4e1 Ap5m1 Ap5s1 Apba2 Apbb1 Apbb1ip Apbb3 Apeh Apex1 Aph1a Aplf Apln Apoh
Apoo Apool Appl1 Aqp3 Aqp5 Aqp9 Ar Arap3 Areg Arf6 Arfgap1 Arfgap2 Arfgef1 Arfgef3 Arhgap10 Arhgap11a Arhgap18 Arhgap19 Arhgap20 Arhgap21 Arhgap22 Arhgap23 Arhgap26 Arhgap31 Arhgap36
Arhgap44 Arhgdia Arhgef10l Arhgef11 Arhgef15 Arhgef16 Arhgef26 Arhgef28 Arhgef37 Arhgef4 Arhgef5 Arhgef7 Arid1a Arid3a Arid3b Arid3c Arid4b Arid5b Ark2c Arl1 Arl14 Arl4c Arl5a Arl5b Arl6
Arl9 Armc1 Armc6 Armc8 Armc9 Armh3 Arnt Arnt2 Arpc5 Arpp21 Arrdc1 Arsb Arsi Arsk Art3 Artn Arv1 Arx As3mt Asb13 Asb3 Asb7 Ascc2 Ascl1 Ascl4
Ascl5 Asf1b Ash1l Asic1 Asic2 Asic4 Asl Aspa Asph Asphd2 Aspscr1 Aste1 Astn2 Asxl1 Asxl3 Atad2 Atad3a Atad5 Atat1 Atf3 Atf6 Atf7 Atf7ip Atf7ip2 Atg12
Atg13 Atg14 Atg16l1 Atg16l2 Atg4c Atg9a Atg9b Atic Atl1 Atl3 Atoh1 Atosa Atosb Atp10a Atp12a Atp13a2 Atp1a3 Atp1b1 Atp2a2 Atp2a3 Atp2b4 Atp4a Atp5f1b Atp5f1d Atp5f1e
Atp5mc3 Atp5mg Atp5pf Atp5po Atp6v0b Atp6v0e Atp6v1b2 Atp6v1c2 Atp6v1f Atp6v1g2 Atp6v1h Atp7b Atp8a2 Atp8b1 Atp9a Atp9b Atpaf2 Atr Atrn Atrnl1 Atxn1 Atxn7 Atxn7l2 AU040320 Auh
Aup1 Auts2 Aven AW146154 Axin2 Azi2 B3galnt1 B3galnt2 B3galt4 B3galt5 B3galt6 B3gat1 B3gat2 B3gnt5 B3gnt7 B4galnt2 B4galt4 B4galt5 B4gat1 B9d1 Babam1 Bace1 Bace2 Bad Bag1
Bag4 Bag5 Bahcc1 Bahd1 Baiap2 Baiap2l2 Banp Bap1 Barhl1 Barhl2 Barx1 Barx2 Basp1 Batf3 Baz1a Baz2b Bbc3 Bbs10 Bbs5 Bbs9 BC016579 Bcam Bcan Bcar3 Bccip
Bcl11a Bcl11b Bcl2 Bcl2l11 Bcl2l12 Bcl6b Bcl7b Bcl7c Bcl9 Bcor Bcorl1 Bcs1l Bdh1 Bdnf Bean1 Begain Bend5 Bend6 Bend7 Bet1 Bhlhe22 Bhlhe40 Bhlhe41 Bhmt2 Bicc1
Bicd1 Bicd2 Bik Bin1 Birc2 Birc5 Blcap Blmh Bloc1s1 Bloc1s3 Bmal1 Bmal2 Bmf Bmi1 Bmp1 Bmp2k Bmp4 Bmp6 Bmp7 Bmp8a Bmp8b Bmper Bmpr1a Bmpr1b Bmpr2
Bnc1 Bnc2 Bnip1 Boc Bod1 Bod1l Boll Borcs7 Bpgm Bpnt1 Brca1 Brd2 Brd3 Brd4 Brf1 Brinp2 Brinp3 Brip1 Brix1 Brme1 Brms1l Brpf1 Brsk2 Bsdc1 Bsn
Bst2 Bsx Btbd10 Btbd18 Btbd7 Btbd9 Btg3 Btrc Bub1b Bub3 Bud13 C1ql3 C1ql4 C1qtnf4 C2cd2 C2cd3 C2cd4a C2cd5 C8g Ca10 Ca11 Ca14 Ca2 Ca4 Ca7
Ca8 Ca9 Cables1 Cabp7 Cachd1 Cacna1a Cacna1c Cacna1d Cacna1e Cacna1g Cacna1h Cacna1i Cacna2d1 Cacna2d2 Cacna2d3 Cacna2d4 Cacnb2 Cacnb3 Cacnb4 Cacng2 Cacng4 Cacng6 Cadm2 Cadm3 Cadm4
Cadps Cadps2 Cage1 Calb1 Calca Calcoco1 Calcr Calm1 Calm2 Calm3 Calr3 Camk2b Camk2d Camk2n1 Camk2n2 Camk4 Camkv Camta1 Cant1 Cap2 Capn10 Capn15 Capn2 Capn7 Caps2
Capzb Card10 Carf Carhsp1 Carinh Caskin1 Casp7 Casp8 Casr Casz1 Catspere2 Catsperg1 Catsperz Cav1 Cav2 Cbfa2t3 Cbll1 Cbln1 Cbln2 Cbr3 Cbs Cbx1 Cbx2 Cbx4 Cbx7
Cbx8 Cc2d1a Ccar1 Ccbe1 Ccdc106 Ccdc107 Ccdc116 Ccdc127 Ccdc13 Ccdc136 Ccdc137 Ccdc138 Ccdc146 Ccdc150 Ccdc158 Ccdc159 Ccdc163 Ccdc167 Ccdc177 Ccdc18 Ccdc191 Ccdc3 Ccdc30 Ccdc40 Ccdc47
Ccdc50 Ccdc57 Ccdc69 Ccdc77 Ccdc78 Ccdc85c Ccdc88a Ccdc90b Ccdc92 Ccdc93 Ccdc9b Ccer1 Cckbr Ccn1 Ccna1 Ccnc Ccnd2 Ccne2 Ccnf Ccng1 Ccng2 Ccnh Ccnj Ccnjl Ccno
Ccnq Ccnt1 Ccnt2 Ccp110 Ccpg1 Ccr10 Ccr9 Ccsap Ccser1 Cct3 Cd109 Cd164l2 Cd22 Cd244a Cd24a Cd274 Cd276 Cd2ap Cd302 Cd44 Cd47 Cd80 Cd82 Cd83 Cda
Cdc123 Cdc14a Cdc20b Cdc23 Cdc26 Cdc37 Cdc40 Cdc42bpb Cdc42ep2 Cdc42ep3 Cdc42ep4 Cdc45 Cdc7 Cdc73 Cdca3 Cdca4 Cdca7 Cdca7l Cdh11 Cdh13 Cdh2 Cdh20 Cdh22 Cdh23 Cdh3
Cdh4 Cdh6 Cdh7 Cdh8 Cdhr1 Cdip1 Cdk10 Cdk11b Cdk19 Cdk5 Cdk5r2 Cdk5rap2 Cdk6 Cdk7 Cdk8 Cdkal1 Cdkl1 Cdkn1a Cdkn1b Cdkn2a Cdkn2c Cdkn2d Cdnf Cds1 Cdx2
Cdx4 Cebpa Cebpd Celf2 Celf3 Celf4 Celsr2 Cemip Cenpo Cenps Cenpu Cenpv Cenpw Cep120 Cep128 Cep162 Cep170 Cep19 Cep290 Cep44 Cep57l1 Cep63 Cep68 Cep76 Cep85l
Cep95 Cep97 Cept1 Cerk Cerkl Cers2 Cers6 Cert1 Cfap161 Cfap20 Cfap263 Cfap298 Cfap44 Cfap52 Cfap53 Cfap57 Cfap65 Cfap69 Cfap97 Cflar Cgas Cgn Cgnl1 Cgrrf1 Ch25h
Chac1 Chac2 Chadl Chaf1b Chchd1 Chchd3 Chchd4 Chchd6 Chd1l Chd3 Chd7 Chdh Chek2 Chkb Chmp1b2 Chmp4b Chmp5 Chmp6 Chmp7 Chn2 Chp1 Chpf Chpt1 Chrac1 Chrd
Chrdl1 Chrdl2 Chrm2 Chrm3 Chrna3 Chrna4 Chrnb1 Chrnb2 Chst11 Chst2 Chst3 Chst8 Chsy1 Ciao1 Ciao2a Ciao2b Ciao3 Ciart Cic Cilk1 Cilp2 Cimip2c Cimip3 Cirsr Cited1
Cited2 Ciz1 Ckap2 Ckmt1 Clasp1 Clcf1 Clcn7 Cldn10 Cldn11 Cldn23 Cldn5 Cldn6 Cldn7 Cldnd1 Clec16a Clic5 Clic6 Clint1 Clip1 Cln3 Cln8 Clp1 Clpb Clpp Clptm1
Clpx Clstn1 Clstn2 Clstn3 Cltc Clu Cluh Clvs2 Cmc1 Cmss1 Cmtm8 CN725425 Cnbp Cnih3 Cnih4 Cnksr2 Cnn2 Cnnm1 Cnnm4 Cnot1 Cnot2 Cnot4 Cnot9 Cnp Cnppd1
Cnpy1 Cnpy3 Cnr1 Cnst Cntfr Cntln Cntnap1 Cntnap2 Coa6 Coa8 Coasy Cobll1 Coch Cog3 Cog4 Cog6 Cog7 Coil Col12a1 Col13a1 Col14a1 Col16a1 Col19a1 Col1a2 Col26a1
Col27a1 Col2a1 Col4a1 Col4a2 Col8a1 Col8a2 Col9a2 Col9a3 Colec12 Colgalt1 Commd1 Commd10 Commd1b Commd3 Commd7 Comp Comtd1 Copb1 Copg1 Cops6 Cops7b Cops8 Copz1 Coq2 Coq4
Coq5 Corin Coro2a Coro2b Coro6 Cox11 Cox15 Cox16 Cox18 Cox19 Cox4i2 Cox5a Cox6a1 Cox6c Cox7c Cpap Cpd Cpeb1 Cpeb2 Cpeb3 Cped1 Cplx1 Cplx2 Cpm Cpne2
Cpne5 Cpne7 Cpped1 Cpsf1 Cpsf2 Cpsf3 Cpxm2 Cracd Cracdl Cracr2b Cramp1 Crb2 Crb3 Crcp Creb3l1 Crebl2 Crhr1 Crhr2 Crim1 Cript Crispld2 Crlf1 Crmp1 Crot Crppa
Crtac1 Crtc1 Crtc2 Cryba2 Crybg1 Crybg2 Crygc Cryz Csf1 Csmd1 Csmd2 Csnk1g2 Csnk2b Csrnp2 Ctc1 Ctdp1 Ctdspl Ctdspl2 Cth Cthrc1 Ctnna3 Ctnnd2 Ctr9 Ctsa Ctsh
Cttnbp2 Ctu1 Cuedc1 Cul1 Cul2 Cul3 Cul4a Cul9 Cutc Cux1 Cux2 Cwc22 Cwh43 Cx3cl1 Cxcl16 Cxcl5 Cxxc1 Cxxc4 Cxxc5 Cyb561d1 Cyb561d2 Cyb5b Cyb5d1 Cyb5r2 Cybrd1
Cyfip2 Cygb Cyp1a1 Cyp1b1 Cyp26a1 Cyp27a1 Cyp2s1 Cyp2u1 Cyp4f16 Cyp7b1 Cys1 Cyth1 Cyth3 D430041D05Rik Daam1 Dab1 Dab2 Dab2ip Dach1 Dact1 Dact2 Daglb Dap Dap3 Dbn1
Dbndd2 Dbnl Dbx1 Dcaf11 Dcaf12 Dcaf13 Dcaf17 Dcaf5 Dcaf7 Dcakd Dcc Dcdc2a Dcdc2c Dchs1 Dchs2 Dclk1 Dclre1a Dcp1a Dcps Dctd Dctn1 Dctn4 Dctn5 Dctpp1 Dcun1d2
Dcun1d3 Dcun1d4 Ddah1 Ddb1 Ddias Ddit4 Ddit4l Ddn Ddost Ddr1 Ddx11 Ddx18 Ddx20 Ddx23 Ddx24 Ddx39a Ddx4 Ddx41 Ddx42 Ddx50 Ddx52 Ddx54 Ddx56 Deaf1 Dedd2
Def8 Degs2 Dennd11 Dennd6a Depdc7 Derl2 Des Desi1 Desi2 Dffa Dgat1 Dgat2 Dgcr8 Dgkg Dgki Dgkk Dgkz Dglucy Dguok Dhh Dhodh Dhrs13 Dhrs3 Dhx16 Dhx29
Dhx30 Dhx32 Dhx35 Dido1 Dio3 Dipk1c Dis3 Dis3l Dis3l2 Disc1 Dixdc1 Dkk1 Dlg5 Dlgap2 Dlgap3 Dlgap4 Dlk1 Dlk2 Dll1 Dll3 Dll4 Dlx1 Dlx2 Dlx4 Dlx5
Dlx6 Dmbx1 Dmgdh Dmrt1 Dmrt2 Dmrt3 Dmrta1 Dmrta2 Dmrtb1 Dna2 Dnaaf11 Dnaaf6 Dnai1 Dnai2 Dnai7 Dnaja2 Dnaja3 Dnaja4 Dnajb12 Dnajb4 Dnajc12 Dnajc15 Dnajc16 Dnajc17 Dnajc18
Dnajc22 Dnajc24 Dnajc27 Dnajc6 Dnajc8 Dnali1 Dnase2a Dnlz Dnm1l Dnm2 Dnm3 Dnmt3a Dnmt3b Dnttip1 Dnttip2 Doc2a Doc2b Dock1 Dock10 Dock3 Dock8 Dok2 Dok6 Dok7 Dot1l
Dpf1 Dpf3 Dph1 Dpp10 Dpp4 Dpy19l4 Dpysl3 Dpysl5 Dram1 Dram2 Draxin Drc3 Drd1 Drd4 Drd5 Drgx Drosha Dscam Dsp Dst Dstyk Dtwd1 Dtx1 Dtx3 Duox2
Duoxa2 Dus2 Dusp14 Dusp15 Dusp16 Dusp18 Dusp2 Dusp26 Dusp28 Dusp3 Dusp4 Dusp5 Dusp7 Dusp8 Dux Duxf4 Dym Dync1i1 Dync1i2 Dync1li1 Dync2li1 Dynlt1 Dysf Dzank1 Dzip1
Dzip1l E030030I06Rik E130114P18Rik E2f4 E2f8 Eaf2 Eapp Ears2 Ebf1 Ebf2 Ebf3 Ebf4 Ebna1bp2 Ece1 Ece2 Ecel1 Echdc2 Eci3 Ecpas Edaradd Edc4 Edem1 Edem2 Edem3 Edil3
Edn3 Ednrb Eef1a1 Eef1a2 Eef1akmt4 Eef1b2 Eef1d Eef2k Eefsec Eepd1 Efcab7 Efcab9 Efcc1 Efemp1 Efemp2 Efhd1 Efna1 Efna2 Efna3 Efna5 Efnb1 Efnb2 Efr3a Efs Egfem1
Egflam Egfr Egr2 Egr3 Ehd1 Ehmt1 Eif2ak3 Eif2b1 Eif2b3 Eif2b4 Eif2b5 Eif3a Eif3d Eif3f Eif3h Eif4a1 Eif4a2 Eif4a3 Eif4e Eif4g2 Eif4g3 Elapor1 Elavl2 Elf1 Elf4
Elfn1 Elfn2 Elmo1 Elmo2 Elmod2 Elmod3 Eloc Elovl4 Elovl7 Elp6 Emc4 Eme2 Emid1 Emilin2 Emilin3 Eml6 Emsy Emx1 Emx2 En1 En2 Eng Engase Eno2 Enox1
Enox2 Enpp1 Entpd1 Entpd3 Entpd6 Entrep1 Entrep2 Entrep3 Eny2 Eomes Ep400 Epb41l1 Epb41l2 Epb41l3 Epcam Epdr1 Epg5 Epha10 Epha3 Epha5 Epha6 Epha7 Epha8 Ephb1 Ephb3
Ephb4 Ephx4 Epn1 Epn3 Epo Epop Epor Eps15 Eps15l1 Erap1 Erbb3 Erbb4 Erc1 Ercc1 Ereg Eri2 Erich2 Erich6 Erlec1 Erlin1 Erlin2 Ermp1 Erp44 Esam Esco1
Esco2 Esf1 Espn Esr1 Esr2 Esrp1 Esrra Esrrb Esrrg Esx1 Esyt2 Etfb Etfdh Etfrf1 Etl4 Etnk2 Ets1 Etv4 Etv6 Eva1a Eva1c Evc Evc2 Evi5l Evpl
Evx1 Evx2 Ewsr1 Exd1 Exoc2 Exoc3l2 Exoc4 Exoc5 Exoc6b Exoc7 Exog Exosc2 Exosc7 Exosc8 Exph5 Ext1 Extl2 Eya1 Eya2 Eya4 F930015N05Rik Faah Fads3 Fads6 Fahd2a
Faim Fam110a Fam110d Fam114a1 Fam114a2 Fam120b Fam124a Fam131a Fam131b Fam149a Fam162a Fam163a Fam167a Fam168a Fam178b Fam181b Fam184a Fam184b Fam185a Fam20a Fam20c Fam216a Fam217b Fam222a Fam227b
Fam229a Fam234b Fam241b Fam3c Fam43b Fam53b Fam53c Fam72a Fam78a Fam78b Fam89a Fam90a1b Fam98b Fam98c Fancc Fank1 Farp1 Farsa Fastkd1 Fastkd2 Fastkd5 Fat1 Fat4 Faxc Fbf1
Fbll1 Fbln5 Fbln7 Fbn1 Fbn2 Fbxl12 Fbxl13 Fbxl3 Fbxl5 Fbxl7 Fbxl9 Fbxo16 Fbxo17 Fbxo24 Fbxo30 Fbxo31 Fbxo32 Fbxo33 Fbxo41 Fbxo44 Fbxo46 Fbxo48 Fbxo8 Fbxo9 Fbxw11
Fbxw4 Fbxw8 Fbxw9 Fcmr Fcor Fcsk Fdps Fdxr Fem1a Fem1b Fen1 Fermt1 Ferry3 Fes Fev Fez1 Fezf1 Fezf2 Ffar4 Fgd4 Fgf10 Fgf11 Fgf12 Fgf13 Fgf15
Fgf16 Fgf17 Fgf18 Fgf2 Fgf3 Fgf5 Fgf8 Fgf9 Fgfr1 Fgfr1op2 Fgfr2 Fgfr3 Fhad1 Fhdc1 Fhip1b Fhit Fhl2 Fhod1 Fhod3 Fibcd1 Fign Fignl1 Fignl2 Filip1 Filip1l
Fimp1 Fis1 Fitm2 Fkbp10 Fkbp4 Fkbp5 Fkbp6 Flad1 Flcn Fli1 Flrt2 Flrt3 Flt1 Flt3 Flt4 Flywch1 Fmc1 Fmn1 Fmnl1 Fmnl2 Fmnl3 Fndc1 Fndc3a Fndc3c1 Fndc4
Fndc5 Fnta Fntb Fos Fosl2 Foxa1 Foxa2 Foxa3 Foxb1 Foxb2 Foxc1 Foxc2 Foxd1 Foxd2 Foxe3 Foxf1 Foxf2 Foxg1 Foxi3 Foxk1 Foxl2 Foxl3 Foxn3 Foxn4 Foxo1
Foxp1 Foxp2 Foxp4 Foxq1 Foxred2 Fra10ac1 Fras1 Frem1 Frem2 Frem3 Frg1 Frmd3 Frmd4a Frmd4b Frmd5 Frmpd1 Frrs1l Fry Frzb Fsbp Fsd1l Fst Fstl4 Fto Fubp1
Furin Fut10 Fut2b Fxyd5 Fxyd7 Fyco1 Fyn Fyttd1 Fzd1 Fzd3 Fzd6 Fzd7 Fzd8 G3bp1 G3bp2 G430095P16Rik G6pc3 Gaa Gabbr1 Gabbr2 Gabpa Gabpb1 Gabpb2 Gabra1 Gabra2
Gabra4 Gabra5 Gabrb1 Gabrb3 Gabrg3 Gabrq Gad1 Gad2 Gadd45g Gak Gal Gale Galnt10 Galnt13 Galnt16 Galnt17 Galnt18 Galnt3 Galnt4 Galnt6 Galnt7 Galr2 Ganc Gar1 Garin1a
Garin4 Garre1 Gas1 Gas7 Gata2 Gata3 Gata3os Gata3un Gata4 Gata5 Gata6 Gatad2a Gatad2b Gatb Gatc Gatm Gba2 Gbx1 Gbx2 Gcdh Gcgr Gchfr Gck Gcnt4 Gdf10
Gdf11 Gdf15 Gdf6 Gdf7 Gdnf Gdpd5 Gem Gemin5 Gemin6 Get1 Get4 Gfap Gfm1 Gfra1 Gfra2 Gfra3 Gfra4 Gfus Ggct Ggps1 Ggt1 Ggt7 Ghitm Ghr Ghsr
Gid4 Gid8 Ginm1 Gins1 Gipc2 Gipc3 Git2 Gja3 Gjb2 Gjb3 Gjb6 Gjd2 Gkap1 Glb1l Glcci1 Glce Gldc Gldn Gli2 Gli3 Glipr1 Glis1 Glis3 Glo1 Glra1
Glrb Glrx5 Gls Glyr1 Gm10190 Gm10300 Gm10308 Gm10406 Gm10447 Gm10644 Gm10645 Gm10715 Gm10717 Gm10718 Gm10719 Gm10720 Gm10722 Gm10775 Gm10800 Gm10801 Gm10837 Gm10941 Gm11110 Gm11168 Gm12830
Gm12888 Gm13283 Gm13889 Gm14443 Gm17535 Gm19684 Gm20390 Gm20403 Gm20422 Gm20449 Gm20481 Gm20708 Gm20715 Gm21738 Gm21974 Gm2237 Gm266 Gm28043 Gm28047 Gm28230 Gm28539 Gm29394 Gm29427 Gm3248 Gm3411
Gm42688 Gm43517 Gm43720 Gm43738 Gm5089 Gm5113 Gm5134 Gm5148 Gm5447 Gm5464 Gm5468 Gm5617 Gm7008 Gm8108 Gm9758 Gm9776 Gm9922 Gm9925 Gm9945 Gm9949 Gm9955 Gm9996 Gmfb Gmnn Gmpr2
Gna11 Gnai2 Gnal Gnao1 Gnas Gnat1 Gnb1l Gnb2 Gne Gng4 Golga1 Golga4 Golim4 Golph3l Gorasp2 Gp1bb Gpaa1 Gpalpp1 Gpam Gpank1 Gpat3 Gpatch1 Gpatch8 Gpc1 Gpc2
Gpc5 Gpd1l Gphn Gpkow Gpn1 Gpn3 Gpr101 Gpr108 Gpr12 Gpr135 Gpr137 Gpr139 Gpr153 Gpr155 Gpr156 Gpr160 Gpr176 Gpr180 Gpr27 Gpr3 Gpr37 Gpr45 Gpr6 Gpr62 Gpr63
Gpr68 Gpr83 Gpr85 Gpr88 Gprc5b Gprc5c Gprin1 Gps2 Gpsm1 Gpt2 Gpx7 Gramd1b Grb10 Grb14 Greb1 Grem1 Grhl2 Gria2 Gria3 Grid1 Grid2 Grik2 Grik3 Grin1 Grin2a
Grin2b Grin2c Grin2d Grip1 Grip2 Grk4 Grk5 Grm1 Grm3 Grm4 Grm6 Grm7 Grm8 Grp Grpel2 Gsap Gsc2 Gscdt Gse1 Gsg1l Gsk3a Gspt1 Gspt2 Gss Gstm4
Gsto1 Gstz1 Gsx1 Gsx2 Gtf2a1 Gtf2b Gtf2f1 Gtf2f2 Gtf2h3 Gtf2h4 Gtf2i Gtf3c3 Gtpbp10 Gtpbp2 Gtpbp8 Gulp1 Gxylt2 Gys1 H1f7 H2-K1 H2-Q10 H2-Q4 H2-Q6 H2-Q7 H2-T10
H2-T5 H2ac1 H2ac11 H2ac13 H2ac22 H2ac23 H2ac25 H2ac4 H2ac6 H2ac7 H2ac8 H2aj H2bc18 H2bc22 H2bc27 H2bc7 H2bc9 H3c1 H3c2 H4c1 H60b Hace1 Hacl1 Hacl2 Hagh
Haghl Hand1 Hand2 Hapln2 Harbi1 Hars1 Hars2 Has2 Has3 Hat1 Haus3 Haus5 Haus6 Hbp1 Hbs1l Hcn2 Hcn3 Hcn4 Hcrtr1 Hdac7 Hdac8 Hddc2 Hdgfl3 Hdhd2 Hdhd3
Hdlbp Heatr1 Hecw2 Helt Hemk1 Henmt1 Herc3 Herc4 Hes2 Hes3 Hes5 Hes6 Hexa Hexim1 Hey2 Heyl Hfm1 Hgh1 Hhat Hhex Hhipl1 Hic1 Hif1a Hinfp Hint3
Hipk2 Hipk3 Hira Hist1h2ap Hivep1 Hivep2 Hjurp Hlf Hlx Hmbox1 Hmcn2 Hmga2 Hmgb1 Hmgb3 Hmgxb3 Hmmr Hmox2 Hmx1 Hmx2 Hmx3 Hnf1b Hnrnpa2b1 Hnrnpl Homer2 Hook1
Hopx Hormad1 Hormad2 Hoxa1 Hoxa10 Hoxa11 Hoxa2 Hoxa3 Hoxa4 Hoxa5 Hoxa6 Hoxa7 Hoxa9 Hoxb1 Hoxb13 Hoxb2 Hoxb3 Hoxb4 Hoxb6 Hoxb7 Hoxb8 Hoxb9 Hoxc11 Hoxc12 Hoxc13
Hoxc4 Hoxc5 Hoxc6 Hoxc8 Hoxc9 Hoxd1 Hoxd10 Hoxd12 Hoxd13 Hoxd3 Hoxd4 Hoxd8 Hoxd9 Hp1bp3 Hpca Hpcal4 Hpn Hps6 Hpse Hr Hrh1 Hrh3 Hrk Hs3st1 Hs3st2
Hs3st3b1 Hs3st4 Hs3st5 Hs3st6 Hs6st2 Hs6st3 Hscb Hsd11b2 Hsf2bp Hsf4 Hsp90b1 Hspa13 Hspa14 Hspa1a Hspa1l Hspa4l Hspa5 Hspb6 Hspd1 Hspe1 Hspg2 Hsph1 Htatsf1 Htr1b Htr1d
Htr2c Htr4 Htr6 Htra1 Htra2 Htra3 Htra4 Hunk Hyal2 Hyou1 Iba57 Ica1l Icam5 Ice1 Id1 Id2 Id3 Idnk Ido2 Idua Ier3ip1 Ier5 Iffo2 Ifih1 Ifit2
Ifitm10 Ifngr1 Ifngr2 Ifnlr1 Ifnz Ifrd1 Ifrd2 Ift140 Ift22 Ift46 Ift57 Ift70a1 Ift88 Iftap Igdcc3 Igf1 Igf2 Igf2bp2 Igf2r Igfbp3 Igfbp4 Igfbp5 Igfbp7 Ighv1-67 Ighv8-5
Igsf10 Igsf21 Igsf9 Ihh Ikzf3 Ikzf5 Il10rb Il12rb2 Il15ra Il17a Il17d Il17f Il17rb Il1rapl2 Il1rl2 Il4ra Il6ra Ildr2 Ilf2 Immt Impdh1 Ina Inafm2 Inava Ing2
Ing3 Inha Inhbb Inka2 Ino80 Ino80c Inpp1 Inpp4a Inpp4b Inpp5b Inpp5d Inpp5f Inpp5k Inppl1 Insm1 Insm2 Insr Insrr Insyn1 Ints10 Ints2 Ints4 Ints9 Invs Ip6k1
Ipo13 Ipo7 Ipo9 Ipp Iqank1 Iqcb1 Iqcc Iqce Iqcg Iqgap3 Iqsec1 Iqsec3 Irak2 Irak3 Irak4 Irf2 Irf2bp2 Irf3 Irf5 Irf8 Irs1 Irs2 Irs4 Irx1 Irx2
Irx3 Irx4 Irx5 Irx6 Isl1 Isl2 Islr2 Ism1 Ism2 Ist1 Isy1 Itch Itfg2 Itga11 Itga2b Itga4 Itga8 Itgb1bp1 Itgb3 Itgb3bp Itgb4 Itpkb Itpr1 Itpr2 Itpr3
Itprip Itpripl1 Ivns1abp Izumo1 Jade2 Jak1 Jak2 Jakmip1 Jakmip3 Jam2 Jarid2 Jdp2 Jhy Josd2 Jph3 Jph4 Jtb Kalrn Kank4 Kansl1 Kansl1l Kansl2 Kansl3 Katnal1 Kazald1
Kbtbd11 Kbtbd12 Kbtbd13 Kbtbd3 Kbtbd6 Kbtbd7 Kcna1 Kcna2 Kcna3 Kcna4 Kcna7 Kcnab3 Kcnb1 Kcnb2 Kcnc1 Kcnc2 Kcnd2 Kcnd3 Kcne3 Kcng1 Kcng2 Kcng3 Kcnh2 Kcnh3 Kcnh5
Kcnip1 Kcnip3 Kcnip4 Kcnj10 Kcnj11 Kcnj12 Kcnj2 Kcnj3 Kcnj4 Kcnj5 Kcnj6 Kcnj8 Kcnk10 Kcnk12 Kcnk2 Kcnk3 Kcnk6 Kcnk9 Kcnma1 Kcnmb4 Kcnn2 Kcnq1 Kcnq2 Kcnq4 Kcnq5
Kcns1 Kcns3 Kcnt1 Kcp Kctd1 Kctd12 Kctd15 Kctd19 Kctd21 Kctd3 Kctd5 Kdf1 Kdm2b Kdm5a Kdm7a Kdsr Keap1 Khdc4 Khdrbs2 Khdrbs3 Khsrp Kiaa0895 Kif11 Kif12 Kif13b
Kif17 Kif19a Kif1a Kif21a Kif26a Kif26b Kif2c Kif3a Kif5b Kif5c Kif7 Kif9 Kifap3 Kifc3 Kirrel1 Kirrel3 Kit Kitl Kiz Klc3 Klf14 Klf2 Klf7 Klhdc1 Klhdc8a
Klhl11 Klhl14 Klhl17 Klhl18 Klhl2 Klhl21 Klhl23 Klhl24 Klhl29 Klhl35 Klhl5 Klrg2 Kmt2a Kmt2b Kmt5a Kmt5b Kmt5c Kndc1 Knl1 Kntc1 Kpna3 Kpna4 Kpna6 Kremen1 Krr1
Krt13 Krt18 Krt7 Ksr2 Kyat1 Kyat3 L3mbtl3 L3mbtl4 Lad1 Lag3 Lama1 Lama4 Lamb1 Lamb2 Lamb3 Lamc2 Lamc3 Lamp5 Lamtor1 Lamtor2 Lamtor3 Lamtor5 Lancl2 Lancl3 Laptm4b
Large1 Larp1b Larp6 Larp7 Lars1 Lasp1 Lats1 Lats2 Lbh Lbhd2 Lbx1 Lbx2 Lca5 Lcorl Lcp1 Ldah Ldha Ldhb Ldhd Ldlrap1 Lef1 Lefty2 Lekr1 Lemd1 Lemd3
Leng8 Lepr Lfng Lgals3 Lgals8 Lgi1 Lgi3 Lgmn Lgr5 Lhfpl2 Lhfpl3 Lhfpl6 Lhx1 Lhx2 Lhx3 Lhx4 Lhx5 Lhx6 Lhx8 Lhx9 Lias Lig1 Lig4 Limch1 Limk2
Lims2 Lingo1 Lingo2 Lingo3 Lins1 Lipg Litaf Lmbr1l Lmcd1 Lmna Lmnb2 Lmo1 Lmo2 Lmo3 Lmo7 Lmtk3 Lmx1a Lnpep Lnx2 Lonp2 Lonrf1 Lonrf2 Lonrf3 Loxl4 Lpar1
Lpar3 Lpcat2 Lpin2 Lpin3 Lpl Lrat Lratd1 Lrba Lrch4 Lrfn2 Lrfn5 Lrif1 Lrig2 Lrig3 Lrp1b Lrp2 Lrp3 Lrp6 Lrp8 Lrpprc Lrrc1 Lrrc10b Lrrc23 Lrrc24 Lrrc27
Lrrc28 Lrrc3 Lrrc38 Lrrc3b Lrrc4 Lrrc4b Lrrc58 Lrrc59 Lrrc63 Lrrc7 Lrrc75b Lrrc8a Lrrc8c Lrrfip1 Lrriq1 Lrriq4 Lrrk1 Lrrtm1 Lrsam1 Lrtm2 Lrwd1 Lsamp Lsm1 Lsm11 Lsm14b
Lsm3 Lsm6 Lta4h Ltbp1 Ltbp2 Ltbp4 Ltbr Ltk LTO1 Luc7l Luzp2 Lvrn Ly6h Ly6k Ly75 Lyn Lypd1 Lypd6 Lypd6b Lyrm1 Lyrm2 Lysmd1 Lyzl4 Lztr1 Lzts1
M6pr Mab21l1 Macir Maco1 Macrod1 Macroh2a1 Macroh2a2 Mad2l2 Madd Maf Maf1 Mafb Mafg Mageb3 Magel2 Magi2 Magoh Maip1 Majin Mal Mamld1 Man1a Man1a2 Man1b1 Man1c1
Man2c1 Maneal Map2k2 Map2k4 Map2k7 Map3k10 Map3k20 Map3k21 Map3k4 Map3k5 Map3k6 Map3k7 Map3k8 Map4k4 Map6 Map7 Map7d1 Mapk1ip1l Mapk4 Mapk6 Mapk8ip2 Mapkbp1 Mapre2 Mapre3 Marchf1
Marchf10 Marchf3 Marchf9 Marcks Mark1 Mark2 Mars1 Marveld1 Mast1 Mast4 Matcap1 Matk Matn4 Mau2 Max Mbip Mblac1 Mblac2 Mbnl1 Mbnl3 Mboat1 Mbp Mbtd1 Mcc Mccc1
Mcee Mcfd2 Mchr1 Mcidas Mcm4 Mcoln2 Mcrip2 Mctp1 Mcts1 Mcub Mdfi Mdfic Mdga1 Mdga2 Mdh1b Mdh2 Mdm2 Mdm4 Me3 Meaf6 Mecom Med10 Med12l Med13 Med13l

Transcription factor: Pcgf2 (polycomb group ring finger 2)
